Gene list: brd4
Organism: Homo sapiens
Source: Harmonizome dataset GeneRIF Biological Term Annotations
Set type: biological term
Association: gene-biological term associations from literature-supported statements describing functions of genes
Measurement: association by literature curation
bromodomain containing 4. The protein encoded by this gene is homologous to the murine protein MCAP, which associates with chromosomes during mitosis, and to the human RING3 protein, a serine/threonine kinase. Each of these proteins contains two bromodomains, a conserved sequence motif which may be involved in chromatin targeting. This gene has been implicated as the chromosome 19 target of translocation t(15;19)(q13;p13.1), which defines an upper respiratory tract carcinoma in young people. Two alternatively spliced transcript variants have been described. [provided by RefSeq, Jul 2008] (NCBI Entrez Gene Database, 23476)

Genes (29):
- AURKB (aurora kinase B)
- BRD2 (bromodomain containing 2)
- BRD3 (bromodomain containing 3)
- BRD4 (bromodomain containing 4)
- CCHCR1 (coiled-coil alpha-helical rod protein 1)
- CCNT1 (cyclin T1)
- CDK7 (cyclin dependent kinase 7)
- CDK9 (cyclin dependent kinase 9)
- CSNK2A1 (casein kinase 2 alpha 1)
- HDAC1 (histone deacetylase 1)
- HDAC2 (histone deacetylase 2)
- HDAC3 (histone deacetylase 3)
- HEXIM1 (HEXIM P-TEFb complex subunit 1)
- HMOX1 (heme oxygenase 1)
- IKBKB (inhibitor of nuclear factor kappa B kinase subunit beta)
- JMJD6 (jumonji domain containing 6, arginine demethylase and lysine hydroxylase)
- NFE2L2 (NFE2 like bZIP transcription factor 2)
- NFKB1 (nuclear factor kappa B subunit 1)
- NPM1 (nucleophosmin 1)
- NQO1 (NAD(P)H quinone dehydrogenase 1)
- NSD3 (nuclear receptor binding SET domain protein 3)
- NUTM1 (NUT midline carcinoma family member 1)
- PPP1CA (protein phosphatase 1 catalytic subunit alpha)
- RELA (RELA proto-oncogene, NF-kB subunit)
- RN7SK (RNA component of 7SK nuclear ribonucleoprotein)
- RRP1B (ribosomal RNA processing 1B)
- SIPA1 (signal-induced proliferation-associated 1)
- TAF7 (TATA-box binding protein associated factor 7)
- TP53 (tumor protein p53)
